adenine catabolic process
Pseudomonas aeruginosa PAO1, Gene Ontology annotations

The chemical reactions and pathways resulting in the breakdown of adenine, 6-aminopurine, one of the 5 main bases found in nucleic acids and a component of numerous important derivatives of its corresponding ribonucleoside, adenosine.

Identifier: GO:0006146
Synonyms: adenine breakdown; adenine catabolism; adenine degradation
Parent terms: is a purine nucleobase catabolic process; is a adenine metabolic process
Aspect: biological process
Evidence codes: IBA biological aspect of ancestor; IEA electronic annotation

Genes annotated directly (1):
- PA0148 (adenosine deaminase): involved in, IEA; IBA
